# MTX1

Organism: Homo sapiens
Source: miEAA, miRTarBase mature

microRNAs (2):
hsa-miR-1-3p, hsa-miR-26b-5p
